# FBXW11

Organism: Homo sapiens
Source: Enrichr library BioPlex 2017
Set type: proteins that physically interact with the named protein or belong to its complex
Resource: http://bioplex.hms.harvard.edu/

Genes (69):
- IL17RD (interleukin 17 receptor D)
- TUBGCP4 (tubulin gamma complex component 4)
- PRICKLE3 (prickle planar cell polarity protein 3)
- HNRNPC (heterogeneous nuclear ribonucleoprotein C)
- PTCD1 (pentatricopeptide repeat domain 1)
- AMER1 (APC membrane recruitment protein 1)
- HIVEP1 (HIVEP zinc finger 1)
- BCL2L11 (BCL2 like 11)
- COBL (cordon-bleu WH2 repeat protein)
- ELAVL4 (ELAV like RNA binding protein 4)
- FAM219A (family with sequence similarity 219 member A)
- RBMXL1 (RBMX like 1)
- HNRNPUL2 (heterogeneous nuclear ribonucleoprotein U like 2)
- DLD (dihydrolipoamide dehydrogenase)
- PRRC2A (proline rich coiled-coil 2A)
- EED (embryonic ectoderm development)
- ZFR (zinc finger RNA binding protein)
- QKI (QKI, KH domain containing RNA binding)
- SH3BP5L (SH3 binding domain protein 5 like)
- TSC22D4 (TSC22 domain family member 4)
- NUAK2 (NUAK family kinase 2)
- MOV10 (Mov10 RNA helicase)
- ZNF704 (zinc finger protein 704)
- APC (APC regulator of Wnt signaling pathway)
- CDC25B (cell division cycle 25B)
- ISY1 (ISY1 spliceosome associated protein)
- APBA2 (amyloid beta precursor protein binding family A member 2)
- YTHDC1 (YTH N6-methyladenosine RNA binding protein C1)
- TACC1 (transforming acidic coiled-coil containing protein 1)
- GPR161 (G protein-coupled receptor 161)
- AHCYL2 (adenosylhomocysteinase like 2)
- USP47 (ubiquitin specific peptidase 47)
- HIVEP2 (HIVEP zinc finger 2)
- ZBTB46 (zinc finger and BTB domain containing 46)
- DNAJB5 (DnaJ heat shock protein family (Hsp40) member B5)
- FOXN3 (forkhead box N3)
- NGRN (neugrin, neurite outgrowth associated)
- RELA (RELA proto-oncogene, NF-kB subunit)
- SPANXN3 (SPANX family member N3)
- HNRNPU (heterogeneous nuclear ribonucleoprotein U)
- PLEKHG5 (pleckstrin homology and RhoGEF domain containing G5)
- SPATA20 (spermatogenesis associated 20)
- NFKBIA (NFKB inhibitor alpha)
- MRPL57 (mitochondrial ribosomal protein L57)
- PPP1R15B (protein phosphatase 1 regulatory subunit 15B)
- BTRC (beta-transducin repeat containing E3 ubiquitin protein ligase)
- PRMT8 (protein arginine methyltransferase 8)
- MTERF3 (mitochondrial transcription termination factor 3)
- ARIH1 (ariadne RBR E3 ubiquitin protein ligase 1)
- KHDRBS2 (KH RNA binding domain containing, signal transduction associated 2)
- TRIM9 (tripartite motif containing 9)
- USP37 (ubiquitin specific peptidase 37)
- LSP1 (lymphocyte specific protein 1)
- TUBGCP3 (tubulin gamma complex component 3)
- MZT2B (mitotic spindle organizing protein 2B)
- SUN2 (Sad1 and UNC84 domain containing 2)
- CNOT11 (CCR4-NOT transcription complex subunit 11)
- CDC25A (cell division cycle 25A)
- NOP9 (NOP9 nucleolar protein)
- WBP1 (WW domain binding protein 1)
- RALY (RALY heterogeneous nuclear ribonucleoprotein)
- SUZ12 (SUZ12 polycomb repressive complex 2 subunit)
- TFAP4 (transcription factor AP-4)
- NFKB1 (nuclear factor kappa B subunit 1)
- NUDC (nuclear distribution C, dynein complex regulator)
- TRUB2 (TruB pseudouridine synthase family member 2)
- NUAK1 (NUAK family kinase 1)
- MRPS18A (mitochondrial ribosomal protein S18A)
- FOXN2 (forkhead box N2)
